SM2L.a
Caenorhabditis elegans, Alliance of Genome Resources curated wild-type expression

post-embryonic cell of pedigree SM2L.a

Identifier: WBbt:0007312
Parent terms: is a post-embryonic cell

Genes expressed here (1):
- dig-1 (Mesocentin): (Nematoda Life Stage, in situ reporter) PMID:16887823
